# GPBP1 (GC-rich promoter binding protein 1)

Organism: Homo sapiens
Source: ChEA3 tissue library, muscle
Content: genes co-expressed with the factor in samples of this tissue

Co-expressed genes (300):
ZNF24, GPBP1L1, KRR1, MORC3, ZFP62, RSBN1, MIER3, RBM27, ZNF644, SENP6, ZNF770, LARP1B, TLK2, SPAST, DCP2, MSL2, TRAPPC8, SWT1, ELF2, MTREX, ZC3H11A, OXR1, PHF3, RHOT1, PDIK1L,
ZBTB10, RBM26, USPL1, CCNT1, RB1CC1, ZZZ3, WAPL, ZNF33A, U2SURP, LARP4, AGTPBP1, ZFX, APPL1, SMAD4, RLF, KRIT1, CCDC117, PCF11, TDRD3, THAP12, TTC21B, RSBN1L, ZBTB11, PRP4K, PPP6R3,
ESCO1, LTN1, KBTBD7, FAM135A, REV1, KLHL28, ATE1, FEM1C, AHCTF1, CDKAL1, LIFR, FGFR1OP2, NUP153, NAA16, TRMT13, SNX13, LCORL, CRBN, SEPSECS, RMP64, FANCM, HECA, THAP9, RBM41, TOGARAM1,
ZNF510, ZNF638, YTHDC2, MED13, CRNKL1, UBE3A, DNM1L, EPC2, USP47, ZNF639, ZDBF2, ZNF248, PEX1, CACUL1, RBMXL1, CEP70, AFTPH, MLH3, FASTKD2, INTS2, ANGPTL1, RBAK, ATF2, RNF169, BRWD1,
FOXJ3, SIRT1, RPAP3, MRPS30, DICER1, TRAPPC11, BRD10, NAA25, UFL1, RRP15, TUT4, VPS54, GCFC2, PCM1, ICE1, CEP95, C2CD5, SENP7, SP4, CRKL, PHIP, OTUD4, PDS5B, DCUN1D1, ARPP19,
ZNF420, HELQ, ZNF148, NEDD1, LRP6, PTPN4, KMT5B, DZIP3, ZCCHC8, SCAPER, NUDT12, FOXN2, FANCL, ZDHHC17, ZNF197, ZC3H12C, XRN1, NEK4, TARBP1, RMND5A, PAPOLG, LRPPRC, DENND11, ZNF181, DYRK1A,
USP37, VEZT, GIN1, TOMM70, UBA2, RC3H1, USP15, TSNAX, DNAJA2, CEP85L, ELK4, ATF7IP, ZNF615, NADK2, QKI, KLHL8, ZNF658, NUP54, USO1, ZNF776, PTBP2, RPS6KB1, TFAM, ZNF721, ZNF680,
ZNF292, DENND1B, ZNF227, SP1, PPM1A, PPP4R3A, WDR33, RBL1, ZNF189, CEP295, CBR4, YOD1, CCNT2, SDE2, KIAA1143, BARD1, CEBPZ, NAA35, NR1D2, FBXW7, ZBTB44, PCMTD1, HSF2, HIPK3, ARMC8,
TADA1, LATS1, RNF19A, STAG1, RP11-213G2.3, IPO7, CEP350, HCFC2, CLASP2, SETD2, KTN1, PNPT1, SNRNP48, PIAS1, OMA1, CNOT4, HMG20A, SP3, CTDSPL2, MYNN, ANKRD26, ATF1, ZNF507, DUSP16, BDP1,
CASD1, ZNF484, PNPLA8, KLHDC10, MBTD1, GRPEL2, CUL5, EPB41, KANSL1L, EXOC8, NUP43, MLLT10, CWF19L2, ENPEP, ZNF84, ZNF606, TPP2, FBXL4, IBTK, BCLAF1, MAP2K4, TRIM23, FBXL5, PLEKHF2, HELZ,
FCHO2, PYGO1, ZNF146, DDX6, NAA30, RPRD1A, MARCHF6, PEX13, ZFAND4, POLA1, ABHD17B, TNKS2, VPS8, NCOA2, PM20D2, SOS2, BLTP1, PKN2, GABPA, ZBTB6, ZBTB34, PPIG, SOCS6, ORC2, PUM1,
URI1, MGA, USP25, CLPX, NT5C3A, MRPL19, RALGAPA1, LCOR, ZMYM4, TRAPPC6B, ZFYVE9, TENT2, PCMTD2, ST7L, SLK, NHLRC2, RBL2, IKZF2, ZBTB33, EMSY, LNPK, POLK, TRIM33, PAXBP1, RICTOR
